Organism: Homo sapiens
Source: Gene Ontology annotations
Aspect: cellular component
Evidence codes: IDA direct assay; IEA electronic annotation; ISS sequence or structural similarity

Genes annotated directly (10):
- ADCY3 (adenylate cyclase 3): is active in, IDA PMID:29311635; IEA
- CNGA2 (cyclic nucleotide gated channel subunit alpha 2): located in, ISS; IEA
- CNGA4 (cyclic nucleotide gated channel subunit alpha 4): located in, ISS; IEA
- CNGB1 (cyclic nucleotide gated channel subunit beta 1): located in, ISS; IEA
- GPR161 (G protein-coupled receptor 161): is active in, IDA PMID:40384633 | located in, IEA
- GRK2 (G protein-coupled receptor kinase 2): is active in, IDA PMID:39138140
- MC4R (melanocortin 4 receptor): is active in, IDA PMID:29311635
- PTCH1 (patched 1): is active in, ISS; IEA
- PTCH2 (patched 2): is active in, ISS
- SMO (smoothened, frizzled class receptor): is active in, IDA PMID:22072986; IDA PMID:31168089 | located in, IEA

GO term: non-motile cilium membrane
The portion of the plasma membrane surrounding a non-motile cilium.
Identifier: GO:0098804
Parent terms: is a ciliary membrane; part of non-motile cilium
